# response to alkaloid (GO:0043279)

Organism: Mus musculus
Source: miEAA, GO Annotations indirect mature

microRNAs (8):
mmu-miR-1192 mmu-miR-709 mmu-miR-122-5p mmu-miR-451a mmu-miR-495-3p mmu-miR-449a-5p mmu-let-7c-5p mmu-miR-9-5p
